Phenotype: abnormal foregut endoderm morphology
Species: Xenopus laevis
Database: Xenbase phenotype annotations
Description: Any unspecified morphological anomaly of the foregut endoderm, such as, for example, abnormal shape or colour.
Identifier: XPO:0102042
Synonyms: abnormal morphology of foregut endoderm

Genes whose perturbation gives this phenotype (3):
- wnt11b.L (wingless-type MMTV integration site family, member 11B L homeolog): morpholino injection PMID:18981481
- pitx2.L (paired like homeodomain 2 L homeolog): CRISPR PMID:28242610; morpholino injection PMID:28242610
- pitx2.S (paired like homeodomain 2 S homeolog): CRISPR PMID:28242610; morpholino injection PMID:28242610
